Gene list: response to uv
Species: Homo sapiens
Database: Harmonizome dataset GO Biological Process Annotations 2015
Description: Any process that results in a change in state or activity of a cell or an organism (in terms of movement, secretion, enzyme production, gene expression, etc.) as a result of an ultraviolet radiation (UV light) stimulus. Ultraviolet radiation is electromagnetic radiation with a wavelength in the range of 10 to 380 nanometers. (Gene Ontology, GO_0009411)
Link: http://amigo.geneontology.org/amigo/term/GO:0009411
Set type: biological process

Genes (116):
- PRKAA1 (protein kinase AMP-activated catalytic subunit alpha 1)
- BRSK1 (BR serine/threonine kinase 1)
- AURKB (aurora kinase B)
- MEN1 (menin 1)
- H2AC25 (H2A clustered histone 25)
- CDC25A (cell division cycle 25A)
- ERCC6 (ERCC excision repair 6, chromatin remodeling factor)
- MSH6 (mutS homolog 6)
- HYAL1 (hyaluronidase 1)
- IL12B (interleukin 12B)
- PTGS2 (prostaglandin-endoperoxide synthase 2)
- MC1R (melanocortin 1 receptor)
- BAX (BCL2 associated X, apoptosis regulator)
- USP1 (ubiquitin specific peptidase 1)
- BCL2 (BCL2 apoptosis regulator)
- ATR (ATR checkpoint kinase)
- CUL4B (cullin 4B)
- FECH (ferrochelatase)
- EGFR (epidermal growth factor receptor)
- MSH2 (mutS homolog 2)
- ELANE (elastase, neutrophil expressed)
- HYAL3 (hyaluronidase 3)
- SPRTN (SprT-like N-terminal domain)
- CASP9 (caspase 9)
- HUS1 (HUS1 checkpoint clamp component)
- RHNO1 (RAD9-HUS1-RAD1 interacting nuclear orphan 1)
- XPA (XPA, DNA damage recognition and repair factor)
- ERCC5 (ERCC excision repair 5, endonuclease)
- GPX1 (glutathione peroxidase 1)
- MAP3K4 (mitogen-activated protein kinase kinase kinase 4)
- CCAR2 (cell cycle and apoptosis regulator 2)
- PCLAF (PCNA clamp associated factor)
- RUVBL2 (RuvB like AAA ATPase 2)
- IVL (involucrin)
- ERCC1 (ERCC excision repair 1, endonuclease non-catalytic subunit)
- SCARA3 (scavenger receptor class A member 3)
- CIRBP (cold inducible RNA binding protein)
- TRIM32 (tripartite motif containing 32)
- DCUN1D3 (defective in cullin neddylation 1 domain containing 3)
- PTPRK (protein tyrosine phosphatase receptor type K)
- PMAIP1 (phorbol-12-myristate-13-acetate-induced protein 1)
- FEN1 (flap structure-specific endonuclease 1)
- RELA (RELA proto-oncogene, NF-kB subunit)
- USP28 (ubiquitin specific peptidase 28)
- MAPK9 (mitogen-activated protein kinase 9)
- NOC2L (NOC2 like nucleolar associated transcriptional repressor)
- SIRT1 (sirtuin 1)
- PPID (peptidylprolyl isomerase D)
- CASP3 (caspase 3)
- WRN (WRN RecQ like helicase)
- DTL (denticleless E3 ubiquitin protein ligase adapter)
- ERCC2 (ERCC excision repair 2, TFIIH core complex helicase subunit)
- MDM2 (MDM2 proto-oncogene)
- INO80 (INO80 complex ATPase subunit)
- MAP4K3 (mitogen-activated protein kinase kinase kinase kinase 3)
- UBE2B (ubiquitin conjugating enzyme E2 B)
- TP53INP1 (tumor protein p53 inducible nuclear protein 1)
- USP47 (ubiquitin specific peptidase 47)
- MAP2K7 (mitogen-activated protein kinase kinase 7)
- N4BP1 (NEDD4 binding protein 1)
- BRCA2 (BRCA2 DNA repair associated)
- CAT (catalase)
- PML (PML nuclear body scaffold)
- TP63 (tumor protein p63)
- HYAL2 (hyaluronidase 2)
- CHEK1 (checkpoint kinase 1)
- NEDD4 (NEDD4 E3 ubiquitin protein ligase)
- ZRANB3 (zinc finger RANBP2-type containing 3)
- REV1 (REV1 DNA directed polymerase)
- ERCC4 (ERCC excision repair 4, endonuclease catalytic subunit)
- CRIP1 (cysteine rich protein 1)
- MFAP4 (microfibril associated protein 4)
- MYC (MYC proto-oncogene, bHLH transcription factor)
- POLD1 (DNA polymerase delta 1, catalytic subunit)
- MAPK8 (mitogen-activated protein kinase 8)
- TP53 (tumor protein p53)
- IL12A (interleukin 12A)
- YY1 (YY1 transcription factor)
- BCL3 (BCL3 transcription coactivator)
- UVSSA (UV stimulated scaffold protein A)
- STK11 (serine/threonine kinase 11)
- POLH (DNA polymerase eta)
- TP73 (tumor protein p73)
- PRIMPOL (primase and DNA directed polymerase)
- TMEM161A (transmembrane protein 161A)
- CDKN1A (cyclin dependent kinase inhibitor 1A)
- C10orf90 (chromosome 10 open reading frame 90)
- MME (membrane metalloendopeptidase)
- UACA (uveal autoantigen with coiled-coil domains and ankyrin repeats)
- DDIAS (DNA damage induced apoptosis suppressor)
- TRIAP1 (TP53 regulated inhibitor of apoptosis 1)
- UBE2A (ubiquitin conjugating enzyme E2 A)
- DDB2 (damage specific DNA binding protein 2)
- PIK3R1 (phosphoinositide-3-kinase regulatory subunit 1)
- ERCC8 (ERCC excision repair 8, CSA ubiquitin ligase complex subunit)
- UBE4B (ubiquitination factor E4B)
- ERCC3 (ERCC excision repair 3, TFIIH core complex helicase subunit)
- RO60 (Ro60, Y RNA binding protein)
- CDKN2D (cyclin dependent kinase inhibitor 2D)
- CERS1 (ceramide synthase 1)
- TIPIN (TIMELESS interacting protein)
- SDF4 (stromal cell derived factor 4)
- AQP1 (aquaporin 1 (Colton blood group))
- DDB1 (damage specific DNA binding protein 1)
- NFATC4 (nuclear factor of activated T cells 4)
- RHBDD1 (rhomboid domain containing 1)
- RAD18 (RAD18 E3 ubiquitin protein ligase)
- USF1 (upstream transcription factor 1)
- SERPINB13 (serpin family B member 13)
- BAK1 (BCL2 antagonist/killer 1)
- ACTR5 (actin related protein 5)
- HMGN1 (high mobility group nucleosome binding domain 1)
- XPC (XPC complex subunit, DNA damage recognition and repair factor)
- CCND1 (cyclin D1)
- PBK (PDZ binding kinase)
- AKT1 (AKT serine/threonine kinase 1)
